Disease: proteosome-associated autoinflammatory syndrome 5
Species: Xenopus tropicalis
Database: Alliance of Genome Resources disease annotations
Description: A proteasome-associated autoinflammatory syndrome that is characterized by recurrent, polymorphic disseminated cutaneous rash with annular lesions, non-specific lymphocytic infiltration, fever, failure to thrive, persistent hepatosplenomegaly, emaciated face, long slender fingers, levated acute-phase reactants and microcytic anemia and that has material basis in homozygous mutation in the PSMB10 gene on chromosome 16q22.
Identifier: DOID:0060919
Synonyms: PRAAS5; PROTEASOME-ASSOCIATED AUTOINFLAMMATORY SYNDROME 5
Parent terms: is a autosomal recessive disease; is a proteasome-associated autoinflammatory syndrome
Evidence codes: IEA electronic annotation

Associated genes (1):
- psmb7.2 (proteasome subunit beta 7): implicated via orthology, IEA based on PSMB10 (Hsa)
